Organism: Schizosaccharomyces pombe
Source: Gene Ontology annotations
Aspect: biological process
Evidence codes: EXP inferred from experiment; IMP mutant phenotype

Genes annotated directly (3):
- ral2 (Ras1-Scd pathway protein Ral2): involved in, IMP PMID:2586528
- rga4 (Rho-type GTPase-activating protein Rga4): involved in, EXP PMID:24554432
- sds21 (serine/threonine protein phosphatase PP1 catalytic subunit Sds21): involved in, EXP PMID:24554432

GO term: positive regulation of establishment of cell polarity regulating cell shape
Any process that activates or increases the frequency, rate or extent of establishment of cell polarity regulating cell shape.
Identifier: GO:2000784
Parent terms: is a positive regulation of establishment or maintenance of cell polarity regulating cell shape; is a regulation of establishment of cell polarity regulating cell shape
Regulates: positively regulates establishment of cell polarity regulating cell shape
